# C SKIN

Organism: Homo sapiens
Source: Enrichr library UK Biobank GWAS v1
Set type: genes mapped to variants associated with a trait
Resource: https://www.ukbiobank.ac.uk/tag/gwas/

Genes (59):
RALY, OCA2, CCDC88B, MAB21L2, HLA-B, ZBTB10, SLA2, TYR, RIPK4, TERT, CEP43, TRPC4AP, CYRIA, DLGAP4, BACH2, SLC45A2, GPX4, HLA-DQA1, TGM3, ANKRD11, CCR6, PIGU, KRT6C, CNBD2, IRF4,
CYP1B1, KLF14, BRINP3, RBMS3, PTPN22, SCAND1, CTLA4, CDKN2B, MMP24, RCC2, CDK5RAP1, TUBB3, CHMP4B, BNC2, CUX1, BPIFB6, BCAS4, CPVL, DCST2, CBFA2T2, PRL, TP53, MROH8, PARD6B, KRT5,
RGS22, FOXP1, GRM5, GATA3, ZFHX4, RHOU, THNSL2, COL21A1, FLACC1
